Organism: Homo sapiens
Source: Harmonizome dataset GO Biological Process Annotations 2015
Set type: biological process

Genes (2777):
PARD3, PLP2, HHAT, CHRM1, YWHAE, OR4N5, OR6P1, CD14, OR5D16, CRHR2, DRAXIN, FOXC1, KLHL12, IFT25, CD59, HCAR2, SENP2, OR52M1, KLF6, ERBB2, TEK, CCL21, TAB2, PIK3R3, OR5K1,
OR4D5, OR52N2, IRF7, HTR1E, CD8A, CNGA1, CCNY, LGR4, IL5RA, OR6C2, PLXND1, OR6V1, OR52E8, PTN, HRH2, GRK2, SPNS2, ADRA2A, SSTR5, OR5H6, OR5AC2, KDM6A, CTNNBIP1, OR10A6, WNT16,
OXGR1, NUP88, MATK, PKD2L1, CARD14, IL1RAP, IFITM3, GPR153, PRKCQ, ZNRF3, KALRN, PPP2CB, MKNK1, ADAMTS13, GNG11, RITA1, TLE1, FGF17, NPS, LBP, ENPP2, LTBP4, ADGRE1, GPR143, PRKAR2B,
OPRK1, KLRB1, OR5M8, KIT, NKAP, IGF1R, OR5H2, MAP3K10, C3, ACKR2, AKAP12, GPR25, PILRB, LAG3, FCN1, NPPC, OR5H14, TGFBR3, MKKS, TAS2R41, BST2, LILRB5, RGS9, CYSLTR1, SAG,
TNFRSF14, CBL, PIN1, APC, DAB2, CSK, MAG, VRK2, OR4S1, MUSK, RGS13, TRIO, BTN3A1, OR1S1, JAK2, ADCY2, OR4C6, ADRA1A, RNF138, PRKAB2, TYK2, GRK6, PRKAA2, PTH1R, TAS2R7,
ARPC3, RET, MRGPRX3, UBE2B, EIF4G3, IL10RA, AGRN, OR2W5, FZD1, OR10V1, OR1L3, UBE2D1, GNAT2, ITGA9, OR4C16, GPR179, ITGB2, OSTN, GAST, ROCK2, HDAC1, RNF146, IFI35, OSM, IL12RB1,
OR52B6, OR2V1, FGF1, OR2A5, GUCA1C, ETV2, FYN, FGF16, GNG5, TBC1D32, P2RX5, WNT7B, SORCS2, OR4P4, TIPARP, OPN5, TNFRSF25, MEF2C, LGR5, HGS, PCSK6, EIF4E3, ADAR, GNB1, MTOR,
GPRC5C, ARHGEF9, FOXO3, OR52K2, GPR35, PICK1, TGFBRAP1, IFNE, HDAC5, GRIA2, TXK, APOE, EFNA5, TCF7L1, LDB1, TNK1, PRKCI, QRFPR, UBE2L6, RAMP2, F2R, IFT20, DCC, VAX2, GABRB2,
PTAFR, HLA-E, MAP3K7, RUNX2, IL7R, OR2T2, GALR3, HIC1, AP2B1, OR10Q1, GLRA1, INSR, ITGB8, THEMIS2, OR51F2, GRM7, GABRG1, IDE, IL18, BDKRB2, KLRF1, PTCH1, FOXH1, ARHGEF6, GPR15,
OR13G1, IQGAP1, CD3D, HTR3B, DTX1, PML, TRPM1, KDR, PTGER3, NRAS, XCR1, NPPA, COL16A1, HCK, SORT1, P2RY1, SNAI2, ARPC1A, RASA1, RGMA, OR6M1, ITGA5, SSTR3, NEURL1B, HMGXB4,
SIGMAR1, IL13RA1, OR4D9, HLA-DRB5, VRK1, ADGRF1, PYDC1, OR10G7, BMP6, C2CD5, BMPR1A, PRKD3, GPR20, NPBWR1, MTMR4, SFRP2, GPR101, LRP5L, ATP6V0E2, GABRR1, CD28, ABCA7, OPRM1, CX3CR1, PTK7,
MAPK10, ADAM17, KPNA3, DEDD2, TXNDC17, OR6Y1, CSNK1G3, PAK3, GABRG2, OR2S2, OR5T1, OR8H1, CD8B, BCAR1, CUL3, CRIPTO, HDAC2, HTR1F, CDC42, GRIK3, GRIN2C, CNTN6, NUP93, TRIM26, SACK1G,
TAAR2, OR6C65, HLA-DRB4, TAS2R13, TRIM62, IGF2R, ISG15, TYROBP, KLHL6, ADRB2, ACVR1C, OR5J2, TAS2R60, ACKR4, EPHB3, DLL1, UNC5C, PLEKHA1, ATP6V0D2, MAP2K1, OR6C6, OR5D14, DACT1, GRK1, P2RX6,
LAMA1, TAAR1, DDX47, P2RX3, IL2RB, EFNA4, GAL, ADGRE2, MAPKAPK3, PPP3R1, OR4K15, NPY2R, CCL2, HTR1A, TRIB3, SEL1L, ACKR5, NEURL1, RASSF2, OR2AE1, ITK, ZFYVE16, ADCY8, NUP62, OR14C36,
CLNK, LTB4R, CCR4, HEY2, OR8H2, EPHA10, HRAS, NCK1, RBPJ, HLA-DRB3, TIAM1, MAS1L, ECSIT, TAAR8, GABRA3, OR4B1, MRGPRD, CCM2, CASP8, FGF6, ADGRB3, MNDA, GUCY2D, OR2A14, OR52N4,
TUT4, OR2AT4, GPR148, CD70, TRABD2A, RBL1, TMEM17, HLA-DPB1, OR52B2, MYO1G, OR8G1, CELA1, ADGRF4, OR2K2, PAK2, FGF20, OR10J1, CXCR3, OR4D2, PDE6G, FYB1, PAG1, CSNK2A1, GRM4, CDK1,
OR13D1, APOC3, QRFP, TNFRSF12A, OR5H15, VSIR, P2RX4, F2, LIF, MMP9, GPR160, SNW1, IKBKB, SPNS3, MRGPRE, S1PR2, HCAR1, IL17RD, OR2C3, OR5M10, DUOX2, TBL3, PIGR, OR9G1, SOCS1,
WNT6, OR51S1, GRIA1, CHUK, RBCK1, DEFB1, OR6C74, NPTN, AP2A2, MEGF8, FGF18, KIF7, FGF21, MPIG6B, JUN, GNA11, OR52N5, USP9X, FRK, BMP4, SKIL, RNF31, BMP2, NPSR1, MYC,
L1CAM, UBE2N, OR4A16, FCGRT, AKT1, POLR1G, TNFRSF1B, KLRG1, NUP205, TRIM38, USP18, TNFRSF13B, DKK3, ERBIN, DISP1, SMURF2, CNKSR1, PPP2R5D, OR5P3, INPP5K, CDA, ECEL1, PLEKHG5, OR1B1, KHDRBS1,
FGF19, TMEM231, ADM2, FERMT2, FGF2, CD3E, PENK, HERC5, MID1, OR52E6, WNT4, PRKAG3, OR52J3, ITGAD, TAS2R50, HSPB1, PLAT, EGR1, OR6C75, CRKL, ZFYVE27, NUP42, OR6C1, OR5B21, NPY,
SPG21, FFAR1, BRK1, CD40, GNAI3, ANKS1A, HOXD3, SLA2, POMC, RASGRP1, PAF1, FURIN, PLD2, ADGRL2, TAPT1, TIAM2, IL33, PLXNA4, PPP3CB, OR4F5, MC2R, E2F4, ARIH1, EVL, OR7G1,
PCSK5, CDK9, WNT1, DGKZ, NUP133, CHRD, IRS1, MCL1, LINGO1, GBP2, EPHB1, OR4K1, TAX1BP3, PTGER2, TAS2R10, CPEB4, IL3RA, EPHA3, PAX6, IQGAP2, HIPK1, OR10X1, OR12D3, NHERF1, PYCARD,
DACT3, WIF1, EPHA2, HAP1, INPP5D, PDGFA, NPFFR2, CYBB, RASD1, PTGDR2, GPR6, FADD, SPRY2, ATF1, GEM, EIF4A2, NEDD4L, ABL1, GNAI2, OR13A1, ATP6V1A, TULP3, KREMEN2, NTSR2, CA2,
CSF2RA, GNG10, TNFRSF11A, BAIAP3, P2RY11, NPR2, AREG, OR4D1, OR4C12, OR13J1, SEMA3E, SULF1, AGO4, CXCL11, PDGFB, OR2A2, OR4K5, POGLUT1, OR10AD1, EVC, UBA52, SH3GL2, SOCS5, NUP50, MMP2,
OR1L4, GAB2, PIK3CD, CSRNP1, OR10Z1, OR51T1, AGO3, IL36A, CFAP410, ABR, TRIM71, PDX1, OR6K2, ST20, ISG20, TNFRSF19, OR8D2, OR6C4, OR2T1, NPBWR2, IFNAR1, PPP1CB, CXCL10, PDGFRB, PPP2R1A,
WNT3A, GPR141, NUMB, SKP1, EPN1, PIK3R1, NPR1, BAMBI, ITGA7, NRP1, IL37, SERPINE1, FZD10, WNT3, OR2T33, GAP43, MAP3K1, GPLD1, APOA1, PROP1, OR2M4, MAML3, GZMB, ITPR2, LOC102725035,
OR5A1, ATP6V0B, IRF3, GSK3B, CLN3, PTPRK, SLC9A6, VCAM1, CMKLR1, BMP5, BDNF, GHRL, VAV3, ID1, NFKBIA, ATP6V0C, MC3R, CIB1, BAIAP2, OR5AP2, TBXA2R, OR51B5, NPY1R, KPNA1, OR13C5,
FLT4, UBB, SMAD4, OR52A1, SH3KBP1, PPP1CC, ITGA2B, OR5T2, GPR158, PROKR1, OR1C1, CERKL, PDE1A, TAC1, LILRA1, GSK3A, TFDP1, MAP2K4, MYOC, OR10T2, KITLG, PRL, GPR31, PYY, OR6C70,
FCER1G, SEMA4A, JUNB, S1PR1, CYSLTR2, SMAD3, CRADD, DGKE, NDN, MET, TAS2R14, CEP57, OR3A3, GFRA1, OR4M1, OR2T35, OR2M5, SEMA3A, HLA-DPA1, OR51A4, TRAF3, ADIPOQ, NSG2, MT3, MAPK1,
DAGLA, SUFU, CD47, SMAD5, CACNB4, IFNA17, USP34, OR2T4, NFATC2, OR8K1, ATP6V1F, OR2G3, OR52D1, PDGFC, KRT8, OR8J3, SEMA4D, CALCOCO1, MAGED1, FGF12, THEMIS, PLCB1, CXCL2, KPNA5, SYK,
OR56A4, DDB1, LEF1, OAS3, EPN2, ILK, PLCG2, ZCCHC12, FFAR2, LANCL1, OR2A25, PDK2, NUMBL, CARTPT, PRKD2, NXPH2, OR8B12, SFRP5, JAK3, CXCL8, EPHA5, PTPRE, IFIT1, FBXW7, TRIM8,
ZRANB1, SMAD1, LTBP1, OR2D3, VIP, PELI1, MRGPRX1, PRKCE, AXIN1, NAMPT, LRP1, IFNA8, MAPK11, IGFBP1, TDP2, BBS2, OR10W1, AZU1, INSL3, SMARCC1, EPS15, GPR173, ADAM10, NET1, EFNB3,
IL1B, OR6K6, DVL2, OR2G2, PPM1A, TGFB1, DVL1, TCF7L2, STAT5B, BIRC3, IFNK, ATP6AP1, OR51M1, HLA-DRA, PXN, WIPF2, FGF9, DGKB, OR3A1, CDKN1B, KLF10, EIF4B, CCN2, DISC1, OR2C1,
OR12D2, GPR32, PSMB8, OR5D13, AKT2, IL20RA, NGEF, TAS2R30, OR10G3, OR8B3, SFRP4, RIPPLY1, OR1L6, EFNA3, ANXA1, P2RY13, AMER2, CACNA1A, FGD2, ADGRD2, VN1R1, OR5M1, OR4X1, CLCF1, VEGFD,
IFI6, VEGFB, IFT46, PDGFRA, FPR3, YES1, ZNF8, OR6S1, IL17RE, DKK2, OR6N1, NSDHL, SHC3, AGTR2, OR56B1, CR1, MTNR1B, CCL25, HSP90AA1, KIDINS220, OR13C4, CD79B, ABL2, EIF4EBP1, SP100,
ERBB4, LTB4R2, IL9R, THPO, PDCD6, GPR52, RAPGEFL1, OR6C3, ADRA1D, CDON, ASGR2, MACF1, TPRA1, OR5AU1, FGFR2, IFI30, FGFR4, FCGR2A, CR2, OR9G4, FSTL1, TRAF2, KCNK2, DOK2, DUSP15,
AVPR2, STAM, FST, IL36R, IFNW1, DDIT4, PTPN1, CSNK1A1, PPM1L, GALP, RTN4, BBS4, GPR45, BOK, NLE1, SPHK1, IFNA5, RTF1, ADGRA2, ADIPOR1, GNA12, CISH, GRIK2, TSC2, OR2T34,
NOTCH1, EDNRA, PDE6A, CLEC4A, WDPCP, SHC4, TGFB2, RNF41, CDK6, MYL12A, CELSR3, BOC, CRIM1, CERK, OR14I1, EDNRB, TP53, FSHR, OMG, CTNNA1, MAPK12, E2F5, ACVRL1, RGS18, KLRD1,
GUCY2F, BMP8A, OR4S2, OR14A16, IFNA10, GNB3, POFUT1, GPR171, GALNT11, HTR7, ATP6V0E1, GPBAR1, PDGFRL, PPP3CA, OR4X2, SOCS7, OR7E24, TAS2R31, SOS1, RTN4R, AMER3, DNAL4, PTGER1, HLA-DQA2, EIF4G1,
SIPA1L1, CAMK4, OR5C1, OR5M9, ADCY9, PPP2CA, CD24, PDE3B, OR2B2, CSNK1G1, WNT10B, SEMA3F, TTBK2, FZD9, CSPG4, GRP, OR2G6, INSRR, NKD1, RGMB, OR1A1, SDC2, EGFR, TSPAN32, GRIK5,
IFNA2, MCF2, MESP1, LIME1, HCRTR2, COMMD7, RPS27A, DVL3, GRIK4, ADAM12, HTR3E, OR5B12, TNFRSF10B, F3, SEMA7A, HFE, MSTN, BMPR2, IL12B, MKNK2, PRKAA1, PMCH, EIF4A1, CX3CL1, OR10A4,
ENTPD2, EDN2, ANGPTL3, OXER1, NDST1, APH1A, FGFR3, SGPP1, IFNA21, HLA-DQB1, IL12A, OR7D4, NKX2-5, TAS2R19, ADGRL3, OR5B17, OR2T27, CTR9, MESP2, OR5H1, SIVA1, TBL1X, IL17C, CCL23, EIF4E2,
SPIN1, ADGRE5, TNRC6A, IL17RA, PTH, OR51G1, CCR1, MAPK9, KIF27, NOTCH2, DGKQ, TNK2, RSPO3, ITGB1BP1, ITGA10, ARHGAP4, IFNGR1, TRIM5, BTLA, WAS, CMKLR2, CC2D2A, OR1A2, GABRA5, TRAT1,
ADCY7, OR51B2, DNER, TRPS1, OR11G2, OR2L2, OR8G5, KRT18, SMPD2, SOX4, KPNA7, PTGIR, PORCN, AKAP13, OR52E2, ITGAE, TFF2, MYH14, PLXNA2, SKAP1, CYBA, ROBO1, DAXX, RGS7, MX2,
HDAC7, OR5I1, HHIP, INVS, APP, CD79A, TSHR, GPR183, CAB39, HTR2B, SLC24A1, FZD8, CD101, OR6F1, AMOTL1, LEPR, CTNND1, IL2RG, SKIC8, OR1S2, DDR2, IQUB, TAS2R46, OR3A2, ARHGDIA,
SOX9, GPR75, BCL2L1, CDK8, RPS6, GAS6, SSTR4, CREB1, IRF6, TAS1R2, RIPPLY2, F11R, OR6X1, P2RY2, DOCK1, EIF4EBP2, MAPK7, SP1, BMP15, IRF8, IFNB1, UTS2R, GNGT2, GPR151, RPS6KA1,
OR6Q1, SOST, P2RY8, OR4C11, IFT52, FGR, CNGB1, PRKAB1, OR51E2, LGR6, BMP7, GPR157, CEBPA, EPS15L1, PYGO1, LIMK1, EIF4E, GPR150, PPBP, IL17RC, OR8D4, UCN2, TGFBR2, TRIM33, P2RX2,
CD80, GPRC5B, RHEB, CSNK1A1L, GPR55, PELI2, NUP160, GPC2, OR4F6, BRAF, FGD1, ROCK1, GLI2, IL13RA2, SCTR, GUCY2C, OR51G2, OR9A2, OR4L1, SOSTDC1, TAS2R3, OR9Q1, LRP8, MARK2, GRB2,
CCNC, SDC1, ITGA11, OR13C3, RIPK1, MADCAM1, GLP1R, SORCS3, MERTK, TNFRSF21, RFTN1, PTPN6, EVC2, TNFRSF4, CSNK2B, GPR21, TLR4, IL21R, OR4K2, SOCS2, ITGA4, IL36B, LPAR1, ITGA2, NPFF,
MADD, EBI3, PREX2, RGS11, RIC8A, OR11H1, AMHR2, ZYX, GPR18, RAMP1, TSC1, DLX5, FCER1A, EFNA1, SIRT2, SUMO1, FGF7, CORO1A, CD274, NR4A1, GCNT2, IL1A, P2RY10, IL22RA2, SOCS4,
DUSP22, GAREM1, KREMEN1, DGKD, ABCA1, ATP6V0D1, OR1N1, CHRM4, OR2A4, TLR2, AAAS, SETX, NTSR1, RRH, CCNT2, SLC27A1, PHIP, ITPR1, JMJD6, AP2S1, SSTR1, FOS, FGF3, NCF4, OR51I2,
RAPGEF1, OGFR, RAC1, TCF7, PROKR2, AGTR1, HTR1D, CDKN2B, MAGI2, GRIN2A, B2M, NEDD8, IL27RA, ITPKB, ADRA2B, IL6R, PHLPP2, HBEGF, SPNS1, OR10C1, BTRC, OR2M2, ITPR3, AKR1C2, OR2T5,
GPR146, TACSTD2, IFT80, ADCY4, OR52R1, GHSR, OR56A3, OR11A1, IL1R2, IRS4, E2F3, DGKH, CTLA4, RAE1, SCG5, OR10G4, BIRC2, ADGRG7, UCHL5, FZD7, VEGFC, NOTCH4, ADGRA3, RGS6, EIF2AK3,
OR5D18, AKR1C3, RASGRF2, NRG1, SHC2, PTGDR, CD4, ANGPTL1, MSX1, DYRK2, OR5L1, CAMK2G, PRLR, CYLD, GPSM2, LAMA5, GRIK1, CCR10, SOCS6, P2RX1, INHBA, CASP3, LRP6, BCL2A1, OR4F21,
GDF6, NEUROD4, LPAR5, VEGFA, GPR63, FBXW4, CTF1, EDA2R, NXPH3, OR4C3, ARRB1, JAG2, FZD3, ZNF675, ARF4, PPARG, CALCRL, WASL, STAM2, OR6B3, SGPL1, RCC2, FFAR4, CITED2, ATP6V1H,
FGFRL1, PIK3R6, ZFYVE9, ENG, GATA3, SMAD6, TACR1, ADGRL1, ADORA2B, ADRB1, EP300, GIPC1, RPS6KA4, GNAO1, CD7, GPR152, AGO1, TRPV1, CCR7, OR13C8, HHEX, IRF1, LEO1, OXTR, HES1,
MAP2K7, IFT172, ACVR1, PLVAP, PRDM4, SPRY1, OR1J4, TAS2R43, OR2T6, CCR5, OR52W1, PDE4D, JAGN1, REPS2, FGFR1, CXCL12, B4GALT1, OR9K2, OR2T10, OR9A4, MSX2, GPR88, PRKCA, CCR6, HTT,
PRKAG1, PRMT1, DGKG, S1PR5, MAPK3, DLL3, EGF, EFNA2, DGKA, ADORA3, HBP1, RAP1A, CXCR6, PSEN2, OR1E2, ITGAM, OAS1, FRAT2, LPAR4, HOMER1, OPN4, USP15, CPZ, CTHRC1, MC1R,
DOK5, NUP155, SH2D2A, CXCR4, MYL9, PRKACB, OR4A15, DUOX1, HTR3C, GDF2, RIPK2, ADAM9, GPR34, WWOX, VRK3, GIGYF1, SOCS3, GDF7, PTPRJ, ADCY3, PTK6, NUP37, OR5P2, OR13C2, GNB5,
ITGB6, CCK, PDE1C, RGS7BP, GNB2, OPN1SW, PIK3CA, PSENEN, P2RY6, CASP9, MTSS1, TRIM21, ADCY6, IL6ST, ROS1, FGF22, HIF1A, OR8B8, CLTA, CXCL5, WFIKKN2, NUP98, YWHAB, MYH2, OR52N1,
NEDD9, NUP85, TRIM31, MYH6, PRKCG, HDAC9, RPS6KB2, PAX8, OR52I2, AKT1S1, OR7G3, OR2AP1, MLLT11, GHRH, STYK1, GABRA1, IL31RA, CXCL1, NUP153, EPHA7, IFNA4, TNFRSF18, GNG8, FLT1, CABIN1,
MEF2A, OR10K1, TRIM25, AGK, LPAR3, PALM3, MALT1, ROR2, ITGA6, KIR2DL1, GPR22, OR10P1, FPR1, AVPR1A, WNT5B, MCHR1, RELN, BCL2L10, IRAK3, KL, PPP1R15A, MITF, CSF3, HIPK2, PTH2R,
CIITA, OR2W1, TAC4, EFNB2, GPR12, MAPKAPK2, CPE, EPHA1, GPR50, DISP2, IFT88, FARP2, IFT56, NEDD4, CSNK1D, CCNT1, CCR9, JUP, OR4D6, SQSTM1, OR52K1, TAS1R1, TM2D1, STAT2, OR1J2,
LAX1, IKBKG, OR7A10, FCER2, CALCA, GABRA2, LEFTY1, OR7A17, TACR2, P2RX7, GABBR2, STRADB, COL4A3, WNT8A, PTCHD1, OR2B3, GPR4, RALB, RIT2, GLRA2, CAV1, WLS, DUSP3, CD36, ABI1,
OR2T29, OR5K2, TRIM22, TCTN3, TAS2R20, PTHLH, FERMT3, GPR62, FKBP1A, CCKAR, STAT3, RHO, GNG3, BCL10, RXFP3, MC4R, ZNF423, APLP1, FOXP3, HCRT, FCGR1A, PTK2, OR52H1, MOV10, PLA2G6,
NMBR, IRF5, MC5R, OR8J1, GRIN2B, GABRG3, MTDH, GIT1, SST, FBXW11, IL33R, PLPP4, RAMP3, TRIM68, CAV2, CHN1, MAPK13, MRGPRF, MAPK8, MDK, APPL1, CCR8, GALR1, GNAL, ITGAX,
ATP6V1B2, DRD5, AHI1, AP3S1, ADGRB1, TLE5, NPFFR1, TAS2R5, WNT5A, LFNG, GPR149, SPEN, EPHB6, OR6C76, APC2, CNTFR, EYA2, OR8S1, MST1R, TNFSF11, HJV, GNAS, IL18R1, TIRAP, ATRNL1,
CXCL3, SH2B2, OR5V1, WDR12, UBE2D3, NDRG2, MIB2, IFNA6, IFNA7, OR8U3, GPR65, ENTPD1, SMAD2, S1PR3, LRRFIP2, OR5AS1, HOMER3, DRD4, TRIM34, PLXNA3, AGO2, RPTOR, OSMR, GRIA3, INS,
OR2F2, SMAD7, GLRB, GNA14, ALK, OR1J1, NLK, LRP4, PRKCZ, HTR3A, NF1, OR2AG1, OR5B3, PPY, VANGL2, LAT2, PLXNB1, CD247, CASP8AP2, FUT8, OR10G9, NMB, TAAR6, CD38, RALGDS,
HDAC10, PREX1, TRABD2B, PRKACG, BMPR1B, NFKB1, GPR180, OR10A2, OR2W3, ADGRA1, RSPO1, CGN, SSTR2, LILRB1, OR10J3, RPS6KA2, OR1D5, GPR156, ACTG1, ADGRG4, MDM2, GPR119, KAT2B, SS18, APLNR,
OR1Q1, BAG1, ATP6V1C1, MRGPRG, HTR5A, OR51E1, GNG13, AGER, RGS1, MYL12B, CDIP1, OR52E4, IL36RN, GPR174, ARL3, DAPK1, BRD7, MIB1, OR10H5, UCN, ACVR1B, RBX1, TLR9, ITM2B, GUCA1B,
MLST8, LZTS2, PDGFD, VIL1, GLI3, VAV2, PDE6B, IL10RB, CORT, ADCY1, EPS8, OR11H4, KLB, HOXB9, SLIT3, OR1G1, TNRC6C, CHRM3, IFNLR1, ZFAND5, ATP6V1G1, DELE1, IL1RAPL2, KISS1R, GHRHR,
ITGB5, ROR1, P2RY12, TAAR9, AMOTL2, PTPRD, IL17RB, IL4R, OR2M3, OR1L1, S1PR4, MYH9, OR13C9, MAPKAP1, ENAH, SMO, INHBB, AXIN2, TRADD, PLCL2, ADGRF2P, FGF10, RAC2, ATF4, GDF1,
ACKR3, OR7A5, GRK5, OR6C68, RGS14, IL36G, TAS2R1, ATP6V0A2, CLEC2D, CXCR5, G0S2, PIK3R4, PTPRG, OR51D1, IFIT2, IRF2, STXBP4, LY6E, F2RL1, GNAQ, DLK1, AP2M1, OR10H1, ATP6V0A4, SEMA6A,
CLEC1B, OR52B4, GDF15, CD160, ITGA1, GNAZ, OR10H4, OR5A2, CEACAM1, PDYN, CELSR2, IL5, GP6, GNG4, TGFB1I1, FLNA, MTNR1A, ITGB7, OR8D1, PLXNB2, RSPO2, BLK, ZC3H15, UNC50, PDE1B,
UBE2E1, CSNK1G2, NKD2, MCHR2, XPO1, RO60, PPP1CA, OR10H2, TMEM88, GFRA2, ADCYAP1, HLA-DQB2, RAPGEF4, ARHGEF12, MEN1, IRS2, OR6K3, KPNB1, TNFSF18, TBL1XR1, RHOQ, GABRR3, DTX3, GCGR, DLL4,
OR2A12, PIK3R5, NUP210, NRTN, TCTN2, TRAF6, PARD6A, OR51A7, CFL1, ARHGEF11, AKAP3, OR2L3, FGF5, MYO1E, GBP1, ITGB3, ESR1, ECT2, CDH3, GALR2, OR11H12, SORCS1, CD44, STAP1, CD2,
STRAP, GPR161, APH1B, WNT2, OR51B4, GABRA4, BLNK, GPR83, GRB10, ADAM11, OR2T12, CCL5, OR5M3, HEYL, PLAUR, ACTB, RPE65, NUP35, WNT8B, PLXNA1, ADGRV1, GDF5, TRHR, TWSG1, OR5B2,
TP63, DRD1, HPGD, PCP2, TLR3, CCL3, NTF4, OR5W2, OBSCN, CCND1, AXL, NGF, MCC, MAPK14, TCIRG1, RXFP2, IL3, FOXO1, SEH1L, ZNF219, CDK5R1, GPR26, WIPF1, SHC1, TFDP2,
CUL1, WDR19, CHRM2, PLCE1, NLRP6, EPHA8, IFIT3, SMURF1, GPR162, TGFBR1, CD19, GRPR, NUP43, P2RY14, CD3G, PRKACA, HGF, GP1BB, ITGA3, CARMIL2, OR2AK2, PROK2, KLF16, ATP6V1G2, GLI1,
ELMO1, ZBED3, DDX3X, IRF4, KIAA0586, GABRA6, OR2M7, GPR19, WNT11, NMU, NCOR2, OR8B4, PF4V1, TNIK, TMEM198, NSG1, RAF1, OR2T11, USP9Y, GABRR2, OR1D2, AGRP, CXCL6, GRM6, ARID5B,
ADCYAP1R1, DISP3, LPAR6, FLT3, DOK1, ATP6V1E1, PMEPA1, CAMK2B, PLCG1, OR6B2, GNG12, IFNA16, PTEN, DRD3, ATP6V0A1, ATP6V1C2, CAB39L, NRP2, HLA-G, HLA-F, NCKIPSD, CDK14, OR11L1, CNTF, ADRB3,
OR13H1, OR1M1, ADGRE3, HTR2A, PDC, IL20RB, MAGI1, GABARAP, MCF2L, ACVR2B, MYH11, TENM1, BRD8, XAF1, DIXDC1, CNOT9, IGF2, ADGRG2, HCRTR1, TNFRSF10A, F2RL3, OR11H6, PRKAG2, GRIN2D, OR10A3,
DUSP4, PARP1, PDPK1, SHH, OR4A5, STAT1, OR52I1, FSHB, NXN, F2RL2, NTRK1, CCN4, STIL, OR4C46, PIAS1, IL18RAP, LRP5, OR4A47, RGS19, IFT27, PTPRA, NPW, GRM3, GPR85, LY96,
TAS2R8, FAS, OPN3, ARPC2, TAB3, GUCA1A, HOMER2, FPR2, NPHP3, CNR1, OR2B11, TAAR5, ITGAV, OR8I2, FZD6, PIAS4, RXFP4, FGD3, NISCH, ITCH, OR8K5, CHD8, RSAD2, FGD4, STAT6,
OR5T3, TNKS, ARHGEF17, KLRC1, FZD2, TGFA, NUP107, PYGO2, OR5AN1, TNRC6B, PRKCB, VN1R5, NCK2, GPR132, STRN, PTPRU, GDF10, GRM5, IL15RA, MOAP1, OR5K3, OR10S1, BCR, NMS, ARPC5,
STAT4, BAX, NFATC3, SCX, FASLG, OR2L13, GP1BA, OR2Y1, OR2D2, SDCBP, VLDLR, HTR3D, CD86, BAK1, HRH1, DSG4, GDF9, IFNA14, INHA, BTK, OR2L8, LAT, GPRC5A, FOXF1, HES7,
CD27, IL4, BID, TGFB3, EIF4G2, BCL2, IGSF6, OR2B6, MPZL1, CXCL13, VN1R4, XIAP, OR2J3, KIF16B, OR7C2, CLEC1A, OR2Z1, NFAM1, OR1N2, VASP, ATP6V1B1, GRID2, OR10AG1, PRKD1, OPRD1,
NKX6-1, OR4K14, RGR, LCP2, ADGRL4, AP2A1, IL22RA1, OR8A1, DAB2IP, NUP54, DEDD, NCAM1, OR8K3, FZD5, NCKAP1L, EPHA6, HTR6, EPHB2, ADORA2A, OR7C1, ATP6V1G3, AGT, IFT74, PTPRN, PLEK,
VIPR2, GPER1, IL1R1, BMP10, CALCR, OR10A7, ANGPT2, SCARB1, MYH10, C5AR2, CFC1, HTR4, GLP2R, JAK1, BTC, SORBS1, IFT122, ADRA2C, ARL6, FOXC2, PTPRR, FGF8, ADAMTS1, ITGAL, FRZB,
TNIP2, CBLB, MYL6, OR51I1, NGFR, OR8U1, ARHGEF28, GATA4, NOG, ADGRG5, OR10K2, MYO10, NRG2, ACSL1, OR4N2, NPB, IRAK1, PRKCD, OR1I1, OR4F15, OR2V2, PRKAR2A, SOX17, IFI27, IL12RB2,
ATP6V1E2, NTF3, KPNA2, NCOR1, CTNNB1, OR6A2, BCL2L11, OR4K17, AATF, SMAD9, RHOA, WNT10A, RNASEL, ASCL1, OR4D11, GRM8, TSHB, GPR87, UBC, ITSN1, GRAP2, WNT2B, CSF3R, SRC, GRIN3B,
RPS6KA3, PPM1B, CSF2RB, TMEM145, GNRHR, CXCL9, PRLH, OR6T1, LCK, CNR2, FOXO4, CACNB3, VN1R2, EFNB1, GPRC5D, NKX2-2, PTPRC, MTCL2, OR11H2, TBXT, MYD88, POM121, PLPP1, PSEN1, PTPN11,
GCG, TAB1, OR1F1, NPVF, NRG4, BBS7, JAG1, BCL9L, SHCBP1, MAML1, DTX2, PTPN2, EDN1, NCSTN, DGKK, ADGRF3, TXNIP, TAS1R3, OR1E1, SAMHD1, IL2, OR7G2, RNF43, GPR17, ITGB1,
MRGPRX4, C5AR1, OR8U9, OTULIN, GIGYF2, ADIPOR2, STK11, BMX, GNA13, MYO1C, ADAP1, IFNGR2, ITGB4, PF4, WNT9B, C5, DKK4, IL23R, PARP2, GPRC6A, IGF1, HCAR3, TNFRSF1A, BDKRB1, ARHGEF18,
DKK1, WWTR1, C3AR1, NPR3, GPR142, CDKN1A, SIRPB1, IL11RA, GNAT3, GHR, CBLC, ANGPT1, NMT2, P2RY4, OR2F1, SFRP1, TAS2R4, CCRL2, CRCP, RYK, ACTR3, OR2J2, OR10A5, NOTCH3, IHH,
COL3A1, CCR2, OR8H3, ADORA1, OR14J1, OASL, FER, OR4F4, BCL2L2, OR2T8, OR8B2, E2F1, ARHGEF16, SHB, ITGB3BP, AVPR1B, LTBP2, FRS2, CHRM5, OR51B6, TPR, PITX2, NOS3, GPR82, CCL17,
SKI, CAMK2D, MUC20, GPR37, MS4A2, GPR139, GRIN1, CCNE1, CASP2, ADGRB2, CRHR1, GABBR1, OPRL1, GPR39, PLXNB3, PIK3C3, NXPH4, APLP2, NMT1, MED12, OR4K13, NUP214, SLC39A5, UCN3, IFITM1,
DTX4, ADAM15, OAS2, OR4M2, EREG, DUSP6, BSG, AKAP4, GRM2, RASGRP4, OR6B1, PIK3C2A, OR1L8, GFRA4, GPR61, GREM2, NFATC1, SULF2, COL1A2, NPY5R, MT2A, GRIA4, TLE4, DGKI, DOK4,
VAV1, OR9Q2, ADGRG1, PLCL1, TGIF1, CDH5, RPS6KB1, ADGRG3, MAP2K5, GPR37L1, LHCGR, HDAC3, MESD, ERBB3, NMUR1, APCDD1, DST, MVP, DUSP7, TAS2R9, CYFIP2, CELSR1, CARD11, AGTRAP, HES5,
BEX3, GPR176, SUCNR1, GRM1, PDK4, FZD4, RSPO4, METAP1, TNKS2, ARHGEF2, XPR1, DDIT3, ADGRF5, NUP58, SREBF1, CHRDL1, MARK1, TEC, OR4C13, CITED1, PTGFR, NCKAP1, FES, PLPP3, FNTA,
MICB, CASP14, CACNA1D, RNF111, CCKBR, DRD2, IL2RA, OR52A5, TAS2R38, OR2AG2, ATP6V1D, GPR33, GNG7, ACKR1, PRLHR, GPR78, LPAR2, HLA-DRB1, CSNK2A2, TLE3, AMER1, HEY1, LEFTY2, OR56A1, OR56A5,
CXCR1, ZNF106, IRAK4, RYR2, PDE4B, GH1, OR51L1, PAK1, OR2H2, OR51V1, OR1K1, ARL13B, RXFP1, OR2H1, CASR, PTK2B, BAD, SNAI1, OR4C15, SLIT2, LTBP3, STRADA, LEP, SEPTIN2, NTRK3,
CDC73, MRGPRX2, HTR1B, NCF2, MAS1, BMP8B, GAB1, CSF1R, SOS2, PTH2, RIT1, LYN, FIBP, IRF9, OR5F1, PIK3CB, ADGRD1, ARHGEF7, GPR3, IP6K2, BHLHA15, IL38, DDR1, DIABLO, CHAC1,
PNOC, IL6, EIF4A3, GNB1L, TAS2R39, PIK3R2, FRS3, GPR68, PLN, TSPAN12, NTRK2, GNA15, SPHK2, RALA, CALY, BCL9, PIP4K2B, EPHB4, GNAI1, RCVRN, OR7D2, MX1, SHOC2, CRK, WASF2,
GNGT1, DNM1, UBA7, OR9I1, GPR84, NCF1, MAPKAPK5, SRMS, ARHGEF3, EDN3, NUP188, STOML2, CCR3, BAG3, GNAT1, OR51Q1, ADCY5, KPNA4, ELK1, B9D1, GABRE, UBE2M, METAP2, GMDS, TTC21B,
OR6N2, TMEM100, FKBP8, ZBTB33, PPEF1, KRAS, GRIN3A, TACR3, CREBBP, OR5L2, STUB1, OR10H3, LIFR, OR2T3, LCN2, WNT7A, PTPRF, PLEKHG2, EPHA4, CAMK2A, CAMLG, VIPR1, BRS3, FFAR3, FCGR3A,
IFNAR2, ADGRG6, GPR135, FGF4, EPOR, OR5AK2, OR56B4, RANBP2, SLC12A2, LTK, TNF, ICAM1, OR10J5, NMUR2, CXCR2, OR4Q3, TLE2, OR5M11, GRHL3, MLN, FGF23, PGF, GRID1, MARCO, OR10R2,
GIPR, ARHGEF1, THEM4, TAC3, ZAP70, PELI3, TAS2R16, MPL, RARG, RPS6KA5, OR2L5, RAB14, NODAL, BLOC1S2, PRKAR1A, MAML2, FCGR1BP, SLC2A8, CER1, IFNG, CD74, ITGA8, OR10G8, SIK2, MLNR,
IFT57, NPPB, GRB7, GNG2, OR5K4, FRAT1, ACTR2, NHERF4, PIK3CG, HTR2C, RICTOR, OR13F1, PCSK1N, STAT5A, OR51A2, GPR27, ADRA1B, WNT9A, OR52L1, PTGER4, SIGLEC9, NDP, HSP90AB1, RGS9BP, OR4F17,
HRH3, OR4D10, ELMO2, ARRB2, IRAK2, PTPRT, ACVR2A, ATP1A3, PHLPP1, MIF, EFEMP1, RAPGEF2, PLP1, TAS2R40, CNTN1, THY1, TICAM1, WIPF3, IFITM2, MAP2K2, CCDC88C, SEMA4C, AIM2, RELA, FLNB,
OR5AR1, PRKAR1B

Gene list: cell surface receptor signaling pathway
A series of molecular signals initiated by activation of a receptor on the surface of a cell. The pathway begins with binding of an extracellular ligand to a cell surface receptor, or for receptors that signal in the absence of a ligand, by ligand-withdrawal or the activity of a constitutively active receptor. The pathway ends with regulation of a downstream cellular process, e.g. transcription. (Gene Ontology, GO_0007166)
Link: http://amigo.geneontology.org/amigo/term/GO:0007166
